Organism: Mus musculus
Source: miEAA, miRPathDB GO Biological process mature

microRNAs (6):
- mmu-miR-509-5p
- mmu-miR-148b-3p
- mmu-miR-378a-3p
- mmu-miR-152-3p
- mmu-miR-1960
- mmu-miR-148a-3p

microRNA set: cytokine production involved in immune response
